TG(20:3n6/20:4(8Z,11Z,14Z,17Z)/22:2(13Z,16Z))
Homo sapiens, Harmonizome dataset HMDB Metabolites of Enzymes

Link: http://www.hmdb.ca/metabolites/HMDB53955
Set type: metabolite
Association: protein-metabolite associations by manual literature curation
Measurement: association by literature curation

Genes (34):
P4HB, PNPLA4, CD36, CPT2, APOA5, APOC3, LIPC, MOGAT2, CETP, APOA1, PNLIP, PNLIPRP2, PLB1, CES1, LIPA, MOGAT3, LIPE, DGAT1, APOA4, CPT1A, DGAT2, CPT1B, APOB, PNPLA3, MTTP,
MGLL, LIPF, CEL, SLC27A1, MOGAT1, LIPG, LPL, PNLIPRP1, APOE
